Organism: Rattus norvegicus
Source: Rat Genome Database disease ontology annotations
Evidence codes: ISO sequence orthology; ISS sequence or structural similarity

Genes annotated directly (3):
- Col1a1 (collagen type I alpha 1 chain): ISO from CTD; ISO from OMIM; ISO from ClinVar PMID:10739762; 1 more
- Col1a2 (collagen type I alpha 2 chain): ISO from CTD; ISO from OMIM; ISO from ClinVar PMID:10027910; 1 more
- Smpd3 (sphingomyelin phosphodiesterase 3): ISS from MouseDO

Disease: osteogenesis imperfecta type 2
An osteogenesis imperfecta that is characterized by bone fragility and perinatal lethality and has material basis in dominantly inherited mutations in the COL1A1 gene on chromosome 17q21.33 or the COL1A2 gene on chromosome 7q21.3.
Identifier: DOID:0110341
Synonyms: OI2; OIC; OI type 2; OI type II; osteogenesis imperfecta congenita; osteogenesis imperfecta congenita, perinatal lethal form
Parent terms: is a autosomal dominant disease; is a osteogenesis imperfecta
Child terms with annotated genes: osteogenesis imperfecta type 2C (1)
